Organism: Rattus norvegicus
Source: Gene Ontology annotations
Aspect: biological process
Evidence codes: IBA biological aspect of ancestor; IEA electronic annotation; ISO sequence orthology; ISS sequence or structural similarity

Genes annotated directly (9):
- Camsap3 (calmodulin regulated spectrin-associated protein family, member 3): involved in, IEA; ISO
- Cdc42 (cell division cycle 42): involved in, ISS; ISO
- Msn (moesin): involved in, ISO
- Myo9a (myosin IXA): involved in, ISS; IBA; ISO
- Nherf1 (NHERF family PDZ scaffold protein 1): involved in, ISO
- Ophn1 (oligophrenin 1): involved in, ISS; IEA; ISO
- Rhoa (ras homolog family member A): involved in, ISS; ISO
- Sh3bp1 (SH3-domain binding protein 1): involved in, ISS; ISO
- Syne4 (spectrin repeat containing nuclear envelope family member 4): involved in, ISS; IBA; ISO

Genes annotated directly: acts upstream of or within, ISO (8):
- Foxf1 (forkhead box F1)
- Ift20 (intraflagellar transport 20)
- Lama1 (laminin subunit alpha 1)
- Ptk7 (protein tyrosine kinase 7)
- Spag6l (sperm associated antigen 6-like)
- Tcf15 (transcription factor 15)
- Ttc8 (tetratricopeptide repeat domain 8)
- Wnt5a (Wnt family member 5A)

Shown not to apply (1):
- Ezr (ezrin): involved in, ISO

Further genes annotated to more specific terms (1):
- Fat1 (FAT atypical cadherin 1)

GO term: establishment of epithelial cell apical/basal polarity
The specification and formation of the apicobasal polarity of an epithelial cell.
Identifier: GO:0045198
Parent terms: is a polarized epithelial cell differentiation; is a establishment of apical/basal cell polarity; is a establishment or maintenance of epithelial cell apical/basal polarity; is a establishment of epithelial cell polarity
Child terms with annotated genes: establishment of epithelial cell apical/basal polarity involved in camera-type eye morphogenesis (1)
